Kinase: PKG2cGKII
Species: Homo sapiens
Database: KEA3, NetworKIN library
Content: substrates predicted by NetworKIN

Predicted substrates (124):
- ACTA1 (actin alpha 1, skeletal muscle)
- ACTB (actin beta)
- ACTG1 (actin gamma 1)
- ADCY2 (adenylate cyclase 2)
- ADCY3 (adenylate cyclase 3)
- ADRA1B (adrenoceptor alpha 1B)
- ADRB2 (adrenoceptor beta 2)
- ALDH7A1 (aldehyde dehydrogenase 7 family member A1)
- AQP2 (aquaporin 2)
- ARHGAP17 (Rho GTPase activating protein 17)
- BLOC1S3 (biogenesis of lysosomal organelles complex 1 subunit 3)
- CAMK2B (calcium/calmodulin dependent protein kinase II beta)
- CDKN1B (cyclin dependent kinase inhibitor 1B)
- CEACAM1 (CEA cell adhesion molecule 1)
- CFTR (CF transmembrane conductance regulator)
- CTNNA1 (catenin alpha 1)
- CTNNB1 (catenin beta 1)
- CTNND1 (catenin delta 1)
- DDX6 (DEAD-box helicase 6)
- DERL1 (derlin 1)
- DHCR7 (7-dehydrocholesterol reductase)
- DPM1 (dolichyl-phosphate mannosyltransferase subunit 1, catalytic)
- EMD (emerin)
- ENAH (ENAH actin regulator)
- EZR (ezrin)
- FYB1 (FYN binding protein 1)
- GJA1 (gap junction protein alpha 1)
- GJD2 (gap junction protein delta 2)
- GLI1 (GLI family zinc finger 1)
- GNA12 (G protein subunit alpha 12)
- GRIA1 (glutamate ionotropic receptor AMPA type subunit 1)
- GUCA1B (guanylate cyclase activator 1B)
- GUCY1A1 (guanylate cyclase 1 soluble subunit alpha 1)
- H1-3 (H1.3 linker histone, cluster member)
- HCN2 (hyperpolarization activated cyclic nucleotide gated potassium and sodium channel 2)
- HMOX1 (heme oxygenase 1)
- HNRNPD (heterogeneous nuclear ribonucleoprotein D)
- HNRNPDL (heterogeneous nuclear ribonucleoprotein D like)
- HRAS (HRas proto-oncogene, GTPase)
- HSPA8 (heat shock protein family A (Hsp70) member 8)
- ITPR2 (inositol 1,4,5-trisphosphate receptor type 2)
- ITPR3 (inositol 1,4,5-trisphosphate receptor type 3)
- JAZF1 (JAZF zinc finger 1)
- JUP (junction plakoglobin)
- KCNH2 (potassium voltage-gated channel subfamily H member 2)
- KCNJ1 (potassium inwardly rectifying channel subfamily J member 1)
- KCNJ13 (potassium inwardly rectifying channel subfamily J member 13)
- KCNJ16 (potassium inwardly rectifying channel subfamily J member 16)
- KCNJ3 (potassium inwardly rectifying channel subfamily J member 3)
- KCNJ4 (potassium inwardly rectifying channel subfamily J member 4)
- KCNJ5 (potassium inwardly rectifying channel subfamily J member 5)
- KCNJ6 (potassium inwardly rectifying channel subfamily J member 6)
- KCNJ8 (potassium inwardly rectifying channel subfamily J member 8)
- KCNK1 (potassium two pore domain channel subfamily K member 1)
- KCNMB4 (potassium calcium-activated channel subfamily M regulatory beta subunit 4)
- KCNN1 (potassium calcium-activated channel subfamily N member 1)
- KCNN4 (potassium calcium-activated channel subfamily N member 4)
- KCNQ1 (potassium voltage-gated channel subfamily Q member 1)
- LASP1 (LIM and SH3 protein 1)
- LCP2 (lymphocyte cytosolic protein 2)
- LPP (LIM domain containing preferred translocation partner in lipoma)
- LRP2 (LDL receptor related protein 2)
- MSN (moesin)
- MYLK (myosin light chain kinase)
- MYOCD (myocardin)
- NF2 (NF2, moesin-ezrin-radixin like (MERLIN) tumor suppressor)
- NHERF1 (NHERF family PDZ scaffold protein 1)
- NOS1 (nitric oxide synthase 1)
- NOS3 (nitric oxide synthase 3)
- NPR1 (natriuretic peptide receptor 1)
- OPRK1 (opioid receptor kappa 1)
- P2RY1 (purinergic receptor P2Y1)
- PDE4A (phosphodiesterase 4A)
- PDE5A (phosphodiesterase 5A)
- PDGFRA (platelet derived growth factor receptor alpha)
- PDGFRB (platelet derived growth factor receptor beta)
- PDZK1 (PDZ domain containing 1)
- PFN1 (profilin 1)
- PFN2 (profilin 2)
- PIK3R1 (phosphoinositide-3-kinase regulatory subunit 1)
- PLCB3 (phospholipase C beta 3)
- PODXL (podocalyxin like)
- PPP1R17 (protein phosphatase 1 regulatory subunit 17)
- PPP1R1B (protein phosphatase 1 regulatory inhibitor subunit 1B)
- PPP2R1A (protein phosphatase 2 scaffold subunit Aalpha)
- PREX1 (phosphatidylinositol-3,4,5-trisphosphate dependent Rac exchange factor 1)
- PRKACA (protein kinase cAMP-activated catalytic subunit alpha)
- PRKACG (protein kinase cAMP-activated catalytic subunit gamma)
- PRKAR2A (protein kinase cAMP-dependent type II regulatory subunit alpha)
- PRKG2 (protein kinase cGMP-dependent 2)
- PRKX (protein kinase cAMP-dependent X-linked catalytic subunit)
- PTEN (phosphatase and tensin homolog)
- PTH1R (parathyroid hormone 1 receptor)
- PTS (6-pyruvoyltetrahydropterin synthase)
- PXN (paxillin)
- RACK1 (receptor for activated C kinase 1)
- RAP1B (RAP1B, member of RAS oncogene family)
- RAPH1 (Ras association (RalGDS/AF-6) and pleckstrin homology domains 1)
- RHOA (ras homolog family member A)
- SGK3 (serum/glucocorticoid regulated kinase family member 3)
- SLC12A2 (solute carrier family 12 member 2)
- SLC12A6 (solute carrier family 12 member 6)
- SLC1A3 (solute carrier family 1 member 3)
- SLC26A3 (solute carrier family 26 member 3)
- SLC26A6 (solute carrier family 26 member 6)
- SLC9A2 (solute carrier family 9 member A2)
- SLC9A3 (solute carrier family 9 member A3)
- SOX10 (SRY-box transcription factor 10)
- SOX5 (SRY-box transcription factor 5)
- SOX9 (SRY-box transcription factor 9)
- SPHKAP (SPHK1 interactor, AKAP domain containing)
- STX1A (syntaxin 1A)
- SULF2 (sulfatase 2)
- TBC1D10A (TBC1 domain family member 10A)
- TJP1 (tight junction protein 1)
- TRPC3 (transient receptor potential cation channel subfamily C member 3)
- TRPC6 (transient receptor potential cation channel subfamily C member 6)
- TRPV5 (transient receptor potential cation channel subfamily V member 5)
- TXN (thioredoxin)
- VASP (vasodilator stimulated phosphoprotein)
- VCL (vinculin)
- WAS (WASP actin nucleation promoting factor)
- WASL (WASP like actin nucleation promoting factor)
- ZYX (zyxin)
